fibrolamellar carcinoma
Drosophila melanogaster, Alliance of Genome Resources disease annotations

A hepatocellular carcinoma characterized microscopically by laminated fibrous layers interspersed between the tumour cells. The polygonal, deeply eosinophilic tumor cells arise in non-cirrhotic livers.

Identifier: DOID:5015
Synonyms: fibrolamellar hepatocellular carcinoma; fibrolamellar variant of hepatocellular carcinoma; hepatocellular carcinoma (fibrolamellar variant); oncocytic hepatocellular tumor
Parent terms: is a hepatocellular carcinoma
Evidence codes: IEA electronic annotation

Associated genes (12):
- CG12069 (uncharacterized protein): implicated via orthology, IEA based on PRKACA (Hsa)
- Pka-C2 (Protein kinase, cAMP-dependent, catalytic subunit 2): implicated via orthology, IEA based on PRKACA (Hsa)
- CAH5 (Carbonic anhydrase 5): marker via orthology, IEA based on CA12 (Hsa)
- htl (heartless): marker via orthology, IEA based on FGFR1 (Hsa)
- CAH6 (Carbonic anhydrase 6): marker via orthology, IEA based on CA12 (Hsa)
- CAH4 (Carbonic anhydrase 4): marker via orthology, IEA based on CA12 (Hsa)
- Pka-C1 (Protein kinase, cAMP-dependent, catalytic subunit 1): implicated via orthology, IEA based on PRKACA (Hsa)
- CAH16 (Carbonic anhydrase 16): marker via orthology, IEA based on CA12 (Hsa)
- btl (breathless): marker via orthology, IEA based on FGFR1 (Hsa)
- CAH7 (Carbonic anhydrase 7): marker via orthology, IEA based on CA12 (Hsa)
- CAH9 (Carbonic anhydrase 9): marker via orthology, IEA based on CA12 (Hsa)
- arm (armadillo): implicated via orthology, IEA based on CTNNB1 (Hsa)
